GO term: ADP transport
Species: Macaca mulatta
Database: Gene Ontology annotations
Description: The directed movement of ADP, adenosine diphosphate, into, out of or within a cell, or between cells, by means of some agent such as a transporter or pore.
Identifier: GO:0015866
Parent terms: is a purine ribonucleotide transport; is a adenine nucleotide transport
Child terms with annotated genes: mitochondrial ADP transmembrane transport (6)
Aspect: biological process
Evidence codes: IBA biological aspect of ancestor; IEA electronic annotation

Genes annotated directly (4):
- SLC25A41 (solute carrier family 25 member 41): involved in, IBA; IEA
- SLC25A42 (solute carrier family 25 member 42): involved in, IEA
- SLC25A4 (solute carrier family 25 member 4): involved in, IEA
- SLC25A17 (solute carrier family 25 member 17): involved in, IEA

Genes annotated directly: involved in, IBA (4):
LOC695041, SLC25A23, SLC25A24, SLC25A25

Further genes annotated to more specific terms (4):
LOC719811, SLC25A31, SLC25A43, SLC25A5
